Organism: Homo sapiens
Source: Enrichr library GO Biological Process 2026
Set type: genes annotated to a Gene Ontology biological process
Resource: http://www.geneontology.org/

Genes (93):
ACTB, ACTL6A, ACTL6B, ACTR2, ARID1A, ARID1B, ARID2, ATM, ATR, ATRIP, BCL7A, BCL7B, BCL7C, BRD7, BRD8, CHEK1, DDX11, DEK, DMAP1, DPF1, DPF2, DPF3, DYRK1A, EP400, EPC1,
EPC2, FIGNL1, FMN2, FOXM1, ING3, KAT5, KDM1A, KHDC3L, MBTD1, MEAF6, MGMT, MORF4L1, MORF4L2, MRE11, MRGBP, MRNIP, NBN, OOEP, OTUB1, PBRM1, PHF10, PML, POT1, PPP4C, PPP4R2,
PPP4R3A, PPP4R3B, PPP4R3C, RAD50, RAD51, RAD51AP1, RNF169, RPA2, RTEL1, RUVBL1, RUVBL2, SETD2, SHLD2, SIRT1, SIRT6, SLF1, SLF2, SMARCA2, SMARCA4, SMARCB1, SMARCC1, SMARCC2, SMARCD1, SMARCD2, SMARCD3,
SMARCE1, SPIDR, SPIRE1, SPIRE2, TERF2IP, TEX15, TIMELESS, TRRAP, TWIST1, UBE2N, UBE2V2, USP51, VPS72, WAS, WRAP53, YEATS4, ZCWPW1, ZNF365

Gene set: Regulation of Double-Strand Break Repair (GO:2000779)
